Organism: Homo sapiens
Source: miEAA, NPInter precursor

microRNAs (2):
- hsa-mir-320a
- hsa-mir-6807

microRNA set: POLR3E
